PD015199
Homo sapiens, Probes & Drugs

Targets (10):
- FTL (ferritin light chain): biochemical pActivity 4.95
- MTOR (mechanistic target of rapamycin kinase): cellular pActivity 4.73
- MAPT (microtubule associated protein tau): biochemical pActivity 4.45
- MAPK1 (mitogen-activated protein kinase 1): biochemical pActivity 4.6
- KMT2A (lysine methyltransferase 2A): biochemical pActivity 4.4
- NPSR1 (neuropeptide S receptor 1): biochemical pActivity 5.05
- BLM (BLM RecQ like helicase): biochemical pActivity 4.65
- MEN1 (menin 1): biochemical pActivity 4.4
- GMNN (geminin DNA replication inhibitor): biochemical pActivity 5.95
- LMNA (lamin A/C): biochemical pActivity 5.22
